GO term: electron transfer activity
Species: Caenorhabditis elegans
Database: Gene Ontology annotations
Description: A molecular function representing the directed movement of electrons from one molecular entity to another, typically mediated by electron carriers or acceptors, resulting in the transfer of energy and/or the reduction-oxidation (redox) transformation of chemical species. This activity is fundamental to various biological processes, including cellular respiration and photosynthesis, as well as numerous enzymatic reactions involved in metabolic pathways.
Identifier: GO:0009055
Parent terms: is a molecular_function
Child terms with annotated genes: cytochrome-c oxidase activity (3); electron-transferring-flavoprotein dehydrogenase activity (1); quinol-cytochrome-c reductase activity (3); NADH dehydrogenase (ubiquinone) activity (15)
Aspect: molecular function
Evidence codes: IBA biological aspect of ancestor; IDA direct assay; IEA electronic annotation

Genes annotated directly (5):
- cyc-2.1 (Cytochrome c 2.1): enables, IDA PMID:2173902; IEA; IBA
- cyc-2.2 (putative cytochrome c 2.2): enables, IEA; IBA
- etfa-1 (putative electron transfer flavoprotein subunit alpha, mitochondrial): enables, IEA; IBA
- etfb-1 (Electron transfer flavoprotein subunit beta): enables, IEA; IBA
- fdx-2 (2Fe-2S ferredoxin-type domain-containing protein): enables, IBA

Genes annotated directly: enables, IEA (6):
- sdhb-1 (Succinate dehydrogenase)
- cyc-1 (Cytochrome c domain-containing protein)
- mev-1 (Succinate dehydrogenase cytochrome b560 subunit, mitochondrial)
- T20B12.7 (Anamorsin homolog)
- CYTB (cytochrome b)
- ctc-3

Further genes annotated to more specific terms (19):
- ctc-1
- ctc-2
- gas-1 (putative NADH dehydrogenase)
- isp-1 (Cytochrome b-c1 complex subunit Rieske, mitochondrial)
- let-721 (Electron transfer flavoprotein-ubiquinone oxidoreductase, mitochondrial)
- ND1 (NADH dehydrogenase subunit 1)
- ND2 (NADH dehydrogenase subunit 2)
- ND3 (NADH dehydrogenase subunit 3)
- ND4 (NADH dehydrogenase subunit 4)
- ND5 (NADH dehydrogenase subunit 5)
- ND6 (NADH dehydrogenase subunit 6)
- ndfl-4
- nduf-2.2 (Complex I-49kD)
- nduf-7 (putative NADH dehydrogenase)
- ndus-8 (putative NADH dehydrogenase)
- nduv-2 (putative NADH dehydrogenase)
- nuo-1 (NADH dehydrogenase)
- nuo-2 (NADH dehydrogenase)
- nuo-5 (NADH-ubiquinone oxidoreductase 75 kDa subunit, mitochondrial)
